GO0004222 metalloendopeptidase activity
Homo sapiens, miEAA, miRWalk GO mature

microRNAs (76):
hsa-miR-192-5p, hsa-miR-877-5p, hsa-miR-1303, hsa-miR-196a-5p, hsa-miR-30c-5p, hsa-miR-140-5p, hsa-miR-338-3p, hsa-miR-15a-5p, hsa-miR-125b-5p, hsa-let-7e-5p, hsa-miR-215-5p, hsa-miR-1-3p, hsa-miR-373-3p, hsa-miR-125a-5p, hsa-miR-138-5p, hsa-miR-17-5p, hsa-miR-16-5p, hsa-miR-98-5p, hsa-let-7b-5p, hsa-miR-197-3p, hsa-miR-181d-5p, hsa-miR-93-3p, hsa-miR-335-5p, hsa-miR-1226-3p, hsa-miR-124-3p,
hsa-miR-23a-3p, hsa-miR-615-3p, hsa-miR-143-3p, hsa-miR-484, hsa-miR-502-3p, hsa-miR-132-3p, hsa-miR-29b-3p, hsa-miR-23b-3p, hsa-miR-106b-3p, hsa-miR-451a, hsa-miR-27a-3p, hsa-miR-181c-3p, hsa-miR-204-5p, hsa-miR-26b-5p, hsa-miR-128-3p, hsa-miR-1296-5p, hsa-miR-148b-3p, hsa-miR-31-5p, hsa-miR-877-3p, hsa-miR-29a-3p, hsa-miR-183-5p, hsa-miR-24-3p, hsa-miR-126-3p, hsa-miR-145-5p, hsa-miR-425-5p,
hsa-miR-93-5p, hsa-miR-505-3p, hsa-miR-146b-5p, hsa-miR-181b-5p, hsa-miR-331-3p, hsa-miR-18a-5p, hsa-miR-155-5p, hsa-miR-29c-3p, hsa-miR-100-5p, hsa-miR-92a-3p, hsa-miR-935, hsa-miR-122-5p, hsa-mir-31, hsa-miR-320b, hsa-miR-10a-5p, hsa-miR-423-5p, hsa-miR-193b-3p, hsa-miR-19b-3p, hsa-miR-21-5p, hsa-miR-130b-3p, hsa-miR-20a-5p, hsa-miR-27b-3p, hsa-miR-7-5p, hsa-miR-222-3p, hsa-miR-126-5p,
hsa-miR-9-5p
